Phenotype: decreased length of dorsal-ventral axis
Species: Xenopus laevis
Database: Xenbase phenotype annotations
Description: Decreased length or shortening of the dorsal-ventral axis.
Identifier: XPO:0103582
Synonyms: short dorsal-ventral axis

Genes whose perturbation gives this phenotype (4):
- ccdc88c.L (coiled-coil domain containing 88C L homeolog): mRNA injection PMID:16026968
- ccdc88c.S (coiled-coil domain containing 88C S homeolog): mRNA injection PMID:16026968
- vangl2.L (VANGL planar cell polarity protein 2 L homeolog): mRNA injection PMID:16026968
- vangl2.S (VANGL planar cell polarity protein 2 S homeolog): mRNA injection PMID:16026968
